hypodermal muscle cell of metathorax
Drosophila melanogaster, Alliance of Genome Resources curated wild-type expression

Any muscle cell (FBbt:00005074) that is part of some hypodermal muscle of metathorax (FBbt:00058383).

Identifier: FBbt:00000552
Parent terms: is a embryonic/larval hypodermal muscle cell; part of hypodermal muscle of metathorax
Child terms with annotated genes: metathoracic acute muscle cell (2); metathoracic oblique muscle cell (4); metathoracic lateral transverse muscle cell (3); metathoracic longitudinal muscle cell (4)

Genes expressed here (2):
- Act57B (Actin 57B): (adult stage, RNA in situ) PMID:21237266
- Sema2a (Semaphorin 2a): (embryonic stage 17, transcript expression) PMID:8269517; (embryonic stage 15, transcript expression) PMID:8269517; 2 more

Further genes annotated to more specific terms (7):
- ap (apterous)
- eve (even skipped)
- kn (knot)
- Kr (Kruppel)
- lms (lateral muscles scarcer)
- nau (nautilus)
- Ptx1 (Ptx1)
